regulation of cell shape (GO:0008360)
Drosophila melanogaster, FlyEnrichr library GO Biological Process GeneRIF Predicted zscore

Set type: genes predicted for the term from their co-expression with genes already linked to it

Genes (37):
- 18w (18 wheeler)
- Acn (Acinus)
- babo (baboon)
- bowl (brother of odd with entrails limited)
- ci (cubitus interruptus)
- Cirl (Calcium-independent receptor for alpha-latrotoxin)
- CtBP (C-terminal Binding Protein)
- DCP2 (Decapping protein 2)
- Dg (Dystroglycan)
- DIP2 (DISCO Interacting Protein 2)
- disp (dispatched)
- dlp (dally-like)
- ec (echinus)
- ed (echinoid)
- enok (enoki mushroom)
- ft (fat)
- ihog (interference hedgehog)
- Inx2 (Innexin 2)
- Kdm2 (Lysine demethylase 2)
- kug (kugelei)
- Lam (Lamin)
- N (Notch)
- Nrx-IV (Neurexin IV)
- PlexB (Plexin B)
- pod1 (pod1 coronin)
- Psi (P-element somatic inhibitor)
- psq (pipsqueak)
- ptc (patched)
- robo1 (roundabout 1)
- sd (scalloped)
- sinu (sinuous)
- Src42A (Src oncogene at 42A)
- tara (taranis)
- Tollo (tollo)
- wnd (wallenda)
- Wnt5 (Wnt oncogene analog 5)
- XNP (XNP)
